# muscle cell of mesothoracic lateral longitudinal muscle 1

Organism: Drosophila melanogaster
Source: Alliance of Genome Resources curated wild-type expression

Any muscle cell (FBbt:00005074) that is part of some mesothoracic lateral longitudinal muscle 1 (FBbt:00058378).

Genes expressed here (4):
- kn (knot): (embryonic stage 11, in situ reporter) PMID:22200594; (embryonic stage 11, immunohistochemistry) PMID:22200594
- Kr (Kruppel): (embryonic stage 15, immunohistochemistry) PMID:22200594; (embryonic stage 11, immunohistochemistry) PMID:22200594
- nau (nautilus): (embryonic stage 11, immunohistochemistry) PMID:22200594
- vg (vestigial): (pupal stage, immunohistochemistry) PMID:11740944

Identifier: FBbt:00000547
Synonyms: mesothoracic pleural longitudinal muscle cell; T2 LL1 cell; T2 pl1 cell
Parent terms: is a muscle cell of lateral longitudinal muscle 1; is a mesothoracic longitudinal muscle cell; part of mesothoracic lateral longitudinal muscle 1
